# leiomyosarcoma cell

Organism: Homo sapiens
Source: TISSUES (Jensen lab), knowledge channel; confidence from 1 to 5
Aspect: BrendaTissueOBO

A malignant tumor cell of smooth muscle origin. Smooth muscle is the major structural component of most hollow internal organs and the walls of blood vessels. Can occur almost anywhere in the body but is most frequent in the uterus and gastrointestinal tract. Complete surgical excision, if possible, is the treatment of choice.

Genes annotated directly: confidence 4, UniProtKB-RC (20):
- ATAD3B (ATPase family AAA domain containing 3B)
- CD47 (CD47 molecule)
- CNOT1 (CCR4-NOT transcription complex subunit 1)
- DKK1 (dickkopf Wnt signaling pathway inhibitor 1)
- ELOVL5 (ELOVL fatty acid elongase 5)
- NGEF (neuronal guanine nucleotide exchange factor)
- POM121C (POM121 transmembrane nucleoporin C)
- RADX (RPA1 related single stranded DNA binding protein, X-linked)
- RBM14 (RNA binding motif protein 14)
- RBM14-RBM4 (RBM14-RBM4 readthrough)
- RNF41 (ring finger protein 41)
- SCYL2 (SCY1 like pseudokinase 2)
- SH3BGR (SH3 domain binding glutamate rich protein)
- STRBP (spermatid perinuclear RNA binding protein)
- TMEM91 (transmembrane protein 91)
- UBR7 (ubiquitin protein ligase E3 component n-recognin 7)
- ZBED8 (zinc finger BED-type containing 8)
- ZFYVE28 (zinc finger FYVE-type containing 28)
- ZNF12 (zinc finger protein 12)
- ZNF695 (zinc finger protein 695)

Identifier: BTO:0001631
Parent terms: is a sarcoma cell
